Dromaius novaehollandiae: curated Gene Ontology annotations
Source: UniProt-GOA
Evidence codes: EXP inferred from experiment; ISS sequence or structural similarity

cytoskeleton (cellular component, GO:0005856)
- G8HY07 (Beta actin): located in, ISS

dense body (cellular component, GO:0097433)
- G8HY07: located in, ISS

extracellular region (cellular component, GO:0005576)
- G3XDT7 (Lysozyme C): located in, ISS
- SERPINB14 (Ovalbumin): located in, ISS
- G3XDD8 (Lysozyme G): located in, ISS
- P86385 (Beta-defensin): located in, ISS
- BGLAP (Osteocalcin): located in, EXP PMID:3501719

focal adhesion (cellular component, GO:0005925)
- G8HY07: located in, ISS

mitochondrial inner membrane (cellular component, GO:0005743)
- MT-CYB (Cytochrome b): located in, ISS
- MT-CO1 (Cytochrome c oxidase subunit 1): located in, ISS
- MT-CO2 (Cytochrome c oxidase subunit 2): located in, ISS

plasma membrane (cellular component, GO:0005886)
- G8HY07: located in, ISS

respiratory chain complex IV (cellular component, GO:0045277)
- MT-CO1: part of, ISS
- MT-CO2: part of, ISS

sarcoplasm (cellular component, GO:0016528)
- MB (Myoglobin): located in, ISS

cellular response to insulin stimulus (biological process, GO:0032869)
- BGLAP: involved in, ISS

glucose homeostasis (biological process, GO:0042593)
- BGLAP: involved in, ISS

negative regulation of bone development (biological process, GO:1903011)
- BGLAP: involved in, ISS

removal of superoxide radicals (biological process, GO:0019430)
- MB: involved in, ISS

riboflavin transport (biological process, GO:0032218)
- P86009 (Riboflavin-binding protein): involved in, ISS

type B pancreatic cell proliferation (biological process, GO:0044342)
- BGLAP: involved in, ISS

cytochrome-c oxidase activity (molecular function, GO:0004129)
- MT-CO1: enables, ISS
- MT-CO2: enables, ISS

hormone activity (molecular function, GO:0005179)
- BGLAP: enables, ISS

lysozyme activity (molecular function, GO:0003796)
- G3XDT7: enables, ISS
- G3XDD8: enables, ISS

nitrite reductase activity (molecular function, GO:0098809)
- MB: enables, ISS

oxygen carrier activity (molecular function, GO:0005344)
- MB: enables, ISS

peroxidase activity (molecular function, GO:0004601)
- MB: enables, ISS

riboflavin transmembrane transporter activity (molecular function, GO:0032217)
- P86009: enables, ISS

structural constituent of bone (molecular function, GO:0008147)
- BGLAP: enables, ISS
